Cell type: Immune cells, Lacrimal gland
Species: Mus musculus
Database: singleCellBase
Subtypes: Lymphocytes/mast cell; Innate immune cells
Papers: Defining epithelial cell dynamics and lineage relationships in the developing lacrimal gland
Tissue: Lacrimal gland

Markers, PMID 28576768 (4):
- Lsp1 (lymphocyte specific 1)
- Lat (linker for activation of T cells)
- Coro1a (coronin, actin binding protein 1A)
- Cd52a

Markers, PMID 28576768 (5):
- Apoe (apolipoprotein E)
- Cd52 (CD52 antigen)
- Cd68 (CD68 antigen)
- Coro1a (coronin, actin binding protein 1A)
- Fcer1g (Fc receptor, IgE, high affinity I, gamma polypeptide)
